# ribosomal large subunit export from nucleus (GO:0000055)

Organism: Mus musculus
Source: miEAA, GO Annotations indirect mature

microRNAs (16):
mmu-miR-1195 mmu-miR-1199-5p mmu-miR-150-5p mmu-miR-26a-5p mmu-miR-3060-3p mmu-miR-3065-5p mmu-miR-3089-5p mmu-miR-324-3p mmu-miR-335-5p mmu-miR-3471 mmu-miR-376c-3p mmu-miR-5127 mmu-miR-5135 mmu-miR-665-3p mmu-miR-706 mmu-miR-760-5p
